Organism: Drosophila melanogaster
Source: Gene Ontology annotations
Aspect: cellular component
Evidence codes: IBA biological aspect of ancestor; IDA direct assay; IPI physical interaction

Genes annotated directly (3):
- Caf1-105 (Chromatin assembly factor 1, p105 subunit): part of, IDA PMID:11533245; IPI PMID:11533245; IBA
- Caf1-180 (Chromatin assembly factor 1, p180 subunit): part of, IDA PMID:11533245; IPI PMID:11533245; IBA
- Caf1-55 (Chromatin assembly factor 1, p55 subunit): part of, IPI PMID:11533245; IDA PMID:8887645

GO term: CAF-1 complex
A conserved heterotrimeric protein complex that promotes histone H3 and H4 deposition onto newly synthesized DNA during replication or DNA repair; specifically facilitates replication-dependent nucleosome assembly with the major histone H3 (H3.1). In many species the CAF-1 subunits are designated p150, p60, and p48.
Identifier: GO:0033186
Synonyms: chromatin assembly factor 1 complex
Parent terms: is a protein-containing complex
